PMC1852551__F4
Homo sapiens, Harmonizome dataset PFOCR Pathway Figure Associations 2024

Multiple estrogen-regulated steps in the metabolisms of prostaglandin J2 and retinoic acid are implicated in estrogen-dependent growth of human uterine fibroids (Pathway Figure Optical Character Recognition, )

Study: PMC1852551
Link: https://pfocr.wikipathways.org/figures/PMC1852551__F4.html
Set type: pathway
Association: protein-pathway associations extracted from figures in published literature
Measurement: association by literature curation

Genes (7):
- NR4A1 (nuclear receptor subfamily 4 group A member 1)
- ALDH1A2 (aldehyde dehydrogenase 1 family member A2)
- MT-CO2 (mitochondrially encoded cytochrome c oxidase II)
- CRABP2 (cellular retinoic acid binding protein 2)
- MT-CO1 (mitochondrially encoded cytochrome c oxidase I)
- ANXA1 (annexin A1)
- ALDH1A1 (aldehyde dehydrogenase 1 family member A1)
